peptide transmembrane transporter activity
Aspergillus nidulans FGSC A4, Gene Ontology annotations

Enables the transfer of a peptide from one side of a membrane to the other.

Identifier: GO:1904680
Parent terms: is a transmembrane transporter activity
Aspect: molecular function
Evidence codes: IEA electronic annotation

Genes annotated directly (1):
- ANIA_07721 (translocon subunit SEC61): enables, IEA
